Relations of Homo sapiens SLC16A9 in curated interaction databases, through Pathway Commons

SLC16A9 interacts with EIF4A2 (IntAct/BioGRID) [PMID 25416956]; HNRNPL (BioGRID) [PMID 28611215]; KLC4 (IntAct/BioGRID) [PMID 25416956]; MRPL11 (IntAct/BioGRID) [PMID 25416956]; NXF1 (BioGRID) [PMID 22658674].